# GCCGGAG

Organism: Mus musculus
Source: miEAA, miRBase Seed family mature

microRNAs (1):
mmu-miR-12203-5p
